Gene list: Fibrolamellar hepatocellular carcinoma ORPHA:401920
Species: Homo sapiens
Database: Enrichr library Orphanet Augmented 2021
Set type: genes associated with a disease
Resource: http://www.orphadata.org/

Genes (102):
ABHD8 AKT1S1 ARHGDIA ATP6V0C BAG3 BAG6 BCL9L C11orf68 CAMTA2 CAPNS1 CCDC124 CCDC97 CHERP CHMP1A CIC CIZ1 CLPTM1 CPTP CRTC2 CSNK1D CTDNEP1 DLGAP4 DNAJB1 ERF FBRS
GNB2 GPR137 GRINA GSK3A HSF1 INAFM1 IRF2BP1 KLF16 LMF2 MAP7D1 MBD6 MBOAT7 MIDN MINK1 MLF2 MLLT1 MOSPD3 MYPOP NAPA NR1D1 NUCB1 PCBP1 PHC2 PIP5K1C PLPPR2
PNPLA2 PPARD PPDPF PPP1R12C PRAF2 PRKACA PRKCSH PRR12 PRR14 PTOV1 PTPN23 PXN RAB11B RAB1B RAB35 RAB5C RELA REXO1 RFNG RFX1 RIPOR1 RNF167 RPS6KA4 SCAF1 SCYL1
SDF4 SF1 SF3A2 SGTA SH3GL1 SIRT6 SLC2A4RG SLC9A1 STX5 SZRD1 TBC1D10B TESK1 TEX261 TFE3 TLE5 TMEM184B TMUB1 TRAPPC1 TSC22D4 UBALD1 UBTD1 UPF1 VPS9D1 WBP2 ZC3H3
ZNF628 ZNF865
